# DNA unwinding involved in DNA replication (GO:0006268)

Organism: Mus musculus
Source: miEAA, GO Annotations indirect mature

microRNAs (31):
mmu-miR-101c, mmu-miR-10a-5p, mmu-miR-10b-5p, mmu-miR-1195, mmu-miR-1199-5p, mmu-miR-17-5p, mmu-miR-201-5p, mmu-miR-24-3p, mmu-miR-290a-5p, mmu-miR-292a-5p, mmu-miR-297a-5p, mmu-miR-298-5p, mmu-miR-301b-3p, mmu-miR-3089-5p, mmu-miR-339-5p, mmu-miR-452-3p, mmu-miR-466d-5p, mmu-miR-466h-5p, mmu-miR-466i-5p, mmu-miR-466j, mmu-miR-466k, mmu-miR-466l-5p, mmu-miR-466m-5p, mmu-miR-466n-5p, mmu-miR-5104,
mmu-miR-669m-5p, mmu-miR-706, mmu-miR-709, mmu-miR-804, mmu-miR-871-5p, mmu-miR-876-5p
